Organism: Candida dubliniensis CD36
Source: Gene Ontology annotations
Aspect: biological process
Evidence codes: IEA electronic annotation

Genes annotated directly (1):
- TRM1 (tRNA (guanine26-N2)-dimethyltransferase): acts upstream of or within, IEA

GO term: tRNA N2-guanine methylation
The process whereby a guanine in a tRNA is methylated at the N2 position of guanine.
Identifier: GO:0002940
Parent terms: is a tRNA methylation
